# regulation of double-strand break repair via homologous recombination (GO:0010569)

Organism: Mus musculus
Source: miEAA, GO Annotations indirect mature

microRNAs (53):
- mmu-miR-141-3p
- mmu-miR-344e-3p
- mmu-miR-669f-3p
- mmu-miR-200a-3p
- mmu-miR-344d-3p
- mmu-miR-1933-5p
- mmu-miR-466f-3p
- mmu-miR-466b-3p
- mmu-miR-666-3p
- mmu-miR-3079-5p
- mmu-miR-686
- mmu-miR-495-3p
- mmu-miR-466c-3p
- mmu-miR-362-3p
- mmu-miR-466i-5p
- mmu-miR-223-3p
- mmu-miR-466i-3p
- mmu-miR-1b-5p
- mmu-miR-3073a-5p
- mmu-miR-466o-3p
- mmu-miR-875-3p
- mmu-miR-7b-5p
- mmu-miR-466m-3p
- mmu-miR-410-3p
- mmu-miR-466d-3p
- mmu-miR-3064-5p
- mmu-miR-669n
- mmu-miR-466e-3p
- mmu-miR-709
- mmu-miR-470-5p
- mmu-miR-679-5p
- mmu-miR-881-3p
- mmu-miR-425-5p
- mmu-miR-297b-3p
- mmu-miR-466d-5p
- mmu-miR-340-5p
- mmu-miR-1192
- mmu-miR-124-3p
- mmu-miR-669m-3p
- mmu-miR-466p-3p
- mmu-miR-499-5p
- mmu-miR-298-5p
- mmu-miR-592-5p
- mmu-miR-466n-3p
- mmu-miR-466l-5p
- mmu-miR-3059-5p
- mmu-miR-329-3p
- mmu-miR-467g
- mmu-miR-466a-3p
- mmu-miR-1843a-5p
- mmu-miR-466k
- mmu-miR-3076-3p
- mmu-miR-3085-3p
